malate metabolic process
Mus musculus, Gene Ontology annotations

The chemical reactions and pathways involving malate, the anion of hydroxybutanedioic acid, a chiral hydroxydicarboxylic acid. The (+) enantiomer is an important intermediate in metabolism as a component of both the TCA cycle and the glyoxylate cycle.

Identifier: GO:0006108
Synonyms: malate metabolism
Parent terms: is a dicarboxylic acid metabolic process
Aspect: biological process
Evidence codes: IBA biological aspect of ancestor; IEA electronic annotation; ISA sequence alignment; ISO sequence orthology; ISS sequence or structural similarity

Genes annotated directly (9):
- D2hgdh (D-2-hydroxyglutarate dehydrogenase): involved in, ISS; ISO
- Fh1 (fumarate hydratase 1): involved in, ISS; IBA; IEA; ISO
- Mdh1 (malate dehydrogenase 1, NAD (soluble)): involved in, IEA; IBA; ISO
- Mdh1b (malate dehydrogenase 1B, NAD (soluble)): involved in, IEA; IBA
- Mdh2 (malate dehydrogenase 2, NAD (mitochondrial)): acts upstream of or within, ISA PMID:15809022 | involved in, IEA; ISO
- Me1 (malic enzyme 1, NADP(+)-dependent, cytosolic): involved in, ISS; IEA; ISO; ISS PMID:8187880
- Me3 (malic enzyme 3, NADP(+)-dependent, mitochondrial): involved in, ISS; IEA; ISO
- Sucla2 (succinate-Coenzyme A ligase, ADP-forming, beta subunit): involved in, IEA; ISO
- Suclg1 (succinate-CoA ligase, GDP-forming, alpha subunit): involved in, IEA; ISO
